Gene set: TG(20:4(8Z,11Z,14Z,17Z)/22:6(4Z,7Z,10Z,13Z,16Z,19Z)/22:5(7Z,10Z,13Z,16Z,19Z))
Species: Homo sapiens
Database: Harmonizome dataset HMDB Metabolites of Enzymes
Link: http://www.hmdb.ca/metabolites/HMDB55678
Set type: metabolite
Association: protein-metabolite associations by manual literature curation
Measurement: association by literature curation

Genes (34):
- APOA5 (apolipoprotein A5)
- MOGAT3 (monoacylglycerol O-acyltransferase 3)
- CD36 (CD36 molecule (CD36 blood group))
- CES1 (carboxylesterase 1)
- LIPF (lipase F, gastric type)
- DGAT1 (diacylglycerol O-acyltransferase 1)
- MOGAT1 (monoacylglycerol O-acyltransferase 1)
- CEL (carboxyl ester lipase)
- PNLIP (pancreatic lipase)
- CETP (cholesteryl ester transfer protein)
- LIPA (lipase A, lysosomal acid type)
- LIPG (lipase G, endothelial type)
- PNPLA3 (patatin like domain 3, 1-acylglycerol-3-phosphate O-acyltransferase)
- MGLL (monoglyceride lipase)
- P4HB (prolyl 4-hydroxylase subunit beta)
- CPT1A (carnitine palmitoyltransferase 1A)
- APOA4 (apolipoprotein A4)
- CPT2 (carnitine palmitoyltransferase 2)
- PNLIPRP2 (pancreatic lipase related protein 2 (gene/pseudogene))
- CPT1B (carnitine palmitoyltransferase 1B)
- LIPE (lipase E, hormone sensitive type)
- DGAT2 (diacylglycerol O-acyltransferase 2)
- PNPLA4 (patatin like domain 4, phospholipase and triacylglycerol lipase)
- MOGAT2 (monoacylglycerol O-acyltransferase 2)
- LIPC (lipase C, hepatic type)
- APOE (apolipoprotein E)
- PLB1 (phospholipase B1)
- LPL (lipoprotein lipase)
- APOB (apolipoprotein B)
- APOA1 (apolipoprotein A1)
- APOC3 (apolipoprotein C3)
- PNLIPRP1 (pancreatic lipase related protein 1)
- SLC27A1 (solute carrier family 27 member 1)
- MTTP (microsomal triglyceride transfer protein)
